Organism: Homo sapiens
Source: DisGeNET, all sources
Class: Neoplastic Process

Score 0.1 to 0.3 (2):
EWSR1, NR4A3

Score below 0.1, mostly text-mined (21):
CHN1 TAF15 TEC FUS TCF12 DDIT3 ESRRB HSPA8 INSM1 KIT MAP2 NFATC2 PLAG1 PLAGL1 PPARG SMARCB1 CLDN6 TFG TUBB3 CREB3L2 OSCP1

Disease: Adult Extraskeletal Myxoid Chondrosarcoma
UMLS: C1706731
